# Hair Follicle Development: Cytodifferentiation (Part 3 of 3)

Organism: Homo sapiens
Source: miEAA, miRPathDB WikiPathways mature

microRNAs (43):
- hsa-miR-126-3p
- hsa-miR-133a-3p
- hsa-miR-133a-5p
- hsa-miR-138-5p
- hsa-miR-139-5p
- hsa-miR-140-5p
- hsa-miR-145-5p
- hsa-miR-146a-5p
- hsa-miR-146b-5p
- hsa-miR-152-3p
- hsa-miR-155-5p
- hsa-miR-181a-5p
- hsa-miR-18b-5p
- hsa-miR-199a-5p
- hsa-miR-203a-3p
- hsa-miR-204-5p
- hsa-miR-205-5p
- hsa-miR-26a-5p
- hsa-miR-27a-5p
- hsa-miR-29b-1-5p
- hsa-miR-29b-3p
- hsa-miR-31-5p
- hsa-miR-323b-3p
- hsa-miR-34a-3p
- hsa-miR-34a-5p
- hsa-miR-34c-3p
- hsa-miR-34c-5p
- hsa-miR-3928-5p
- hsa-miR-422a
- hsa-miR-449a
- hsa-miR-452-5p
- hsa-miR-4783-5p
- hsa-miR-4799-5p
- hsa-miR-532-5p
- hsa-miR-5580-5p
- hsa-miR-574-3p
- hsa-miR-638
- hsa-miR-6731-3p
- hsa-miR-6806-3p
- hsa-miR-6816-3p
- hsa-miR-875-5p
- hsa-miR-9-3p
- hsa-miR-9-5p
